Cell type: Lymphatic endothelial cells, Intestine
Species: Homo sapiens
Database: ScType database
Tissue: Intestine

Expressed markers (15):
ABCA4, ART5, CCL21, CMKLR2, CTC-236F12.4, LINC00636, MPP7, PLIN5, RP11-322E11.5, RP11-474N8.5, STAB2, TBX1, TP63, TSPEAR, Y_RNA
